Organism: Homo sapiens
Source: Gene Ontology annotations
Aspect: biological process
Evidence codes: IBA biological aspect of ancestor; IDA direct assay; IEA electronic annotation; ISS sequence or structural similarity

Genes annotated directly (5):
- ANGPT1 (angiopoietin 1): involved in, IDA PMID:19733541
- CFLAR (CASP8 and FADD like apoptosis regulator): involved in, ISS; IEA
- MYOG (myogenin): involved in, ISS; IEA
- PPARD (peroxisome proliferator activated receptor delta): involved in, IBA; IEA
- SIX1 (SIX homeobox 1): involved in, IEA

Further genes annotated to more specific terms (7):
- AKIRIN1 (akirin 1)
- EPHB1 (EPH receptor B1)
- FGF2 (fibroblast growth factor 2)
- JAK2 (Janus kinase 2)
- MSTN (myostatin)
- SIX5 (SIX homeobox 5)
- STAT3 (signal transducer and activator of transcription 3)

GO term: regulation of skeletal muscle satellite cell proliferation
Any process that modulates the frequency, rate or extent of skeletal muscle satellite cell proliferation.
Identifier: GO:0014842
Parent terms: is a regulation of skeletal muscle cell proliferation
Regulates: regulates skeletal muscle satellite cell proliferation
Child terms with annotated genes: growth factor dependent regulation of skeletal muscle satellite cell proliferation (1); negative regulation of skeletal muscle satellite cell proliferation (4); positive regulation of skeletal muscle satellite cell proliferation (2)
